# Influenza A

Organism: Homo sapiens
Source: miEAA, KEGG mature

microRNAs (1642):
hsa-let-7a-2-3p, hsa-let-7a-5p, hsa-let-7b-3p, hsa-let-7b-5p, hsa-let-7c-5p, hsa-let-7d-5p, hsa-let-7e-5p, hsa-let-7f-2-3p, hsa-let-7f-5p, hsa-let-7g-3p, hsa-let-7g-5p, hsa-let-7i-3p, hsa-let-7i-5p, hsa-miR-1-3p, hsa-miR-1-5p, hsa-miR-100-3p, hsa-miR-100-5p, hsa-miR-101-3p, hsa-miR-101-5p, hsa-miR-103a-3p, hsa-miR-103b, hsa-miR-105-5p, hsa-miR-106a-3p, hsa-miR-106a-5p, hsa-miR-106b-3p,
hsa-miR-106b-5p, hsa-miR-107, hsa-miR-10a-3p, hsa-miR-10a-5p, hsa-miR-10b-5p, hsa-miR-1178-5p, hsa-miR-1179, hsa-miR-1180-3p, hsa-miR-1182, hsa-miR-1183, hsa-miR-1184, hsa-miR-1185-1-3p, hsa-miR-1185-2-3p, hsa-miR-1199-5p, hsa-miR-1200, hsa-miR-1202, hsa-miR-1203, hsa-miR-1205, hsa-miR-1207-3p, hsa-miR-1207-5p, hsa-miR-1208, hsa-miR-122-5p, hsa-miR-1224-5p, hsa-miR-1225-3p, hsa-miR-1226-3p,
hsa-miR-1227-3p, hsa-miR-1228-3p, hsa-miR-1228-5p, hsa-miR-1229-3p, hsa-miR-122b-3p, hsa-miR-122b-5p, hsa-miR-1231, hsa-miR-1233-3p, hsa-miR-1233-5p, hsa-miR-1234-3p, hsa-miR-1236-3p, hsa-miR-1237-3p, hsa-miR-1237-5p, hsa-miR-1238-3p, hsa-miR-1238-5p, hsa-miR-124-3p, hsa-miR-124-5p, hsa-miR-1244, hsa-miR-1245a, hsa-miR-1245b-3p, hsa-miR-1247-3p, hsa-miR-1248, hsa-miR-1249-5p, hsa-miR-1250-3p, hsa-miR-1251-3p,
hsa-miR-1251-5p, hsa-miR-1252-3p, hsa-miR-1253, hsa-miR-1255a, hsa-miR-1255b-5p, hsa-miR-1256, hsa-miR-1257, hsa-miR-1258, hsa-miR-125a-3p, hsa-miR-125a-5p, hsa-miR-125b-5p, hsa-miR-126-3p, hsa-miR-126-5p, hsa-miR-1260a, hsa-miR-1260b, hsa-miR-1261, hsa-miR-1262, hsa-miR-1264, hsa-miR-1265, hsa-miR-1266-3p, hsa-miR-1267, hsa-miR-1268a, hsa-miR-1268b, hsa-miR-127-5p, hsa-miR-1270,
hsa-miR-1271-5p, hsa-miR-1272, hsa-miR-1273h-3p, hsa-miR-1273h-5p, hsa-miR-1275, hsa-miR-1277-5p, hsa-miR-1279, hsa-miR-128-3p, hsa-miR-1281, hsa-miR-1283, hsa-miR-1284, hsa-miR-1285-3p, hsa-miR-1286, hsa-miR-1289, hsa-miR-129-1-3p, hsa-miR-129-2-3p, hsa-miR-129-5p, hsa-miR-1292-3p, hsa-miR-1293, hsa-miR-1294, hsa-miR-1295a, hsa-miR-1295b-3p, hsa-miR-1295b-5p, hsa-miR-1296-3p, hsa-miR-1296-5p,
hsa-miR-1297, hsa-miR-1298-5p, hsa-miR-1299, hsa-miR-1301-3p, hsa-miR-1303, hsa-miR-1304-3p, hsa-miR-1304-5p, hsa-miR-1305, hsa-miR-1306-3p, hsa-miR-1306-5p, hsa-miR-1307-3p, hsa-miR-130a-3p, hsa-miR-130b-3p, hsa-miR-130b-5p, hsa-miR-132-3p, hsa-miR-132-5p, hsa-miR-1321, hsa-miR-1324, hsa-miR-133a-3p, hsa-miR-133b, hsa-miR-134-3p, hsa-miR-1343-3p, hsa-miR-1343-5p, hsa-miR-135a-5p, hsa-miR-136-5p,
hsa-miR-137-3p, hsa-miR-138-5p, hsa-miR-139-3p, hsa-miR-139-5p, hsa-miR-140-3p, hsa-miR-140-5p, hsa-miR-141-3p, hsa-miR-141-5p, hsa-miR-142-3p, hsa-miR-142-5p, hsa-miR-143-3p, hsa-miR-143-5p, hsa-miR-144-3p, hsa-miR-145-5p, hsa-miR-1468-3p, hsa-miR-146a-3p, hsa-miR-146a-5p, hsa-miR-146b-5p, hsa-miR-1470, hsa-miR-1471, hsa-miR-147a, hsa-miR-148a-3p, hsa-miR-148a-5p, hsa-miR-148b-3p, hsa-miR-149-3p,
hsa-miR-149-5p, hsa-miR-150-5p, hsa-miR-151a-3p, hsa-miR-151a-5p, hsa-miR-151b, hsa-miR-152-3p, hsa-miR-152-5p, hsa-miR-153-5p, hsa-miR-1537-5p, hsa-miR-154-3p, hsa-miR-155-3p, hsa-miR-155-5p, hsa-miR-15a-3p, hsa-miR-15a-5p, hsa-miR-15b-3p, hsa-miR-15b-5p, hsa-miR-16-2-3p, hsa-miR-16-5p, hsa-miR-17-3p, hsa-miR-17-5p, hsa-miR-181a-2-3p, hsa-miR-181a-5p, hsa-miR-181b-2-3p, hsa-miR-181b-3p, hsa-miR-181b-5p,
hsa-miR-181c-5p, hsa-miR-181d-5p, hsa-miR-182-3p, hsa-miR-182-5p, hsa-miR-1827, hsa-miR-183-3p, hsa-miR-183-5p, hsa-miR-184, hsa-miR-185-3p, hsa-miR-185-5p, hsa-miR-186-3p, hsa-miR-186-5p, hsa-miR-187-3p, hsa-miR-187-5p, hsa-miR-188-3p, hsa-miR-188-5p, hsa-miR-18a-3p, hsa-miR-18a-5p, hsa-miR-18b-3p, hsa-miR-18b-5p, hsa-miR-1908-5p, hsa-miR-1909-3p, hsa-miR-190a-3p, hsa-miR-191-3p, hsa-miR-191-5p,
hsa-miR-1910-3p, hsa-miR-1912-3p, hsa-miR-1913, hsa-miR-1914-3p, hsa-miR-1915-3p, hsa-miR-192-3p, hsa-miR-192-5p, hsa-miR-193a-5p, hsa-miR-193b-3p, hsa-miR-193b-5p, hsa-miR-194-5p, hsa-miR-195-3p, hsa-miR-195-5p, hsa-miR-196a-3p, hsa-miR-196a-5p, hsa-miR-196b-3p, hsa-miR-196b-5p, hsa-miR-197-3p, hsa-miR-1972, hsa-miR-1976, hsa-miR-198, hsa-miR-199a-3p, hsa-miR-199a-5p, hsa-miR-19a-3p, hsa-miR-19b-1-5p,
hsa-miR-19b-3p, hsa-miR-200a-3p, hsa-miR-200b-3p, hsa-miR-200c-3p, hsa-miR-200c-5p, hsa-miR-202-3p, hsa-miR-202-5p, hsa-miR-203a-3p, hsa-miR-203a-5p, hsa-miR-203b-3p, hsa-miR-204-3p, hsa-miR-204-5p, hsa-miR-205-5p, hsa-miR-2053, hsa-miR-2054, hsa-miR-206, hsa-miR-20a-3p, hsa-miR-20a-5p, hsa-miR-20b-3p, hsa-miR-20b-5p, hsa-miR-21-3p, hsa-miR-21-5p, hsa-miR-211-5p, hsa-miR-2110, hsa-miR-2114-3p,
hsa-miR-2114-5p, hsa-miR-2115-5p, hsa-miR-2116-3p, hsa-miR-2116-5p, hsa-miR-2117, hsa-miR-212-3p, hsa-miR-212-5p, hsa-miR-214-3p, hsa-miR-214-5p, hsa-miR-215-5p, hsa-miR-216a-3p, hsa-miR-216a-5p, hsa-miR-216b-3p, hsa-miR-216b-5p, hsa-miR-217-5p, hsa-miR-218-1-3p, hsa-miR-218-5p, hsa-miR-219a-1-3p, hsa-miR-219a-2-3p, hsa-miR-219b-3p, hsa-miR-22-3p, hsa-miR-22-5p, hsa-miR-221-3p, hsa-miR-221-5p, hsa-miR-222-3p,
hsa-miR-223-3p, hsa-miR-223-5p, hsa-miR-224-5p, hsa-miR-2276-5p, hsa-miR-2355-5p, hsa-miR-2392, hsa-miR-23a-3p, hsa-miR-23a-5p, hsa-miR-23b-3p, hsa-miR-24-3p, hsa-miR-2467-3p, hsa-miR-2467-5p, hsa-miR-25-3p, hsa-miR-25-5p, hsa-miR-2681-5p, hsa-miR-2682-5p, hsa-miR-26a-1-3p, hsa-miR-26a-5p, hsa-miR-26b-5p, hsa-miR-27a-3p, hsa-miR-27a-5p, hsa-miR-27b-3p, hsa-miR-28-5p, hsa-miR-2861, hsa-miR-296-3p,
hsa-miR-296-5p, hsa-miR-297, hsa-miR-298, hsa-miR-29a-3p, hsa-miR-29b-1-5p, hsa-miR-29b-3p, hsa-miR-29c-3p, hsa-miR-300, hsa-miR-301a-3p, hsa-miR-301a-5p, hsa-miR-301b-3p, hsa-miR-301b-5p, hsa-miR-302a-3p, hsa-miR-302a-5p, hsa-miR-302b-3p, hsa-miR-302b-5p, hsa-miR-302c-3p, hsa-miR-302c-5p, hsa-miR-302d-3p, hsa-miR-302d-5p, hsa-miR-302e, hsa-miR-302f, hsa-miR-3064-3p, hsa-miR-3064-5p, hsa-miR-3065-3p,
hsa-miR-3065-5p, hsa-miR-3074-5p, hsa-miR-30a-3p, hsa-miR-30a-5p, hsa-miR-30b-3p, hsa-miR-30b-5p, hsa-miR-30c-1-3p, hsa-miR-30c-2-3p, hsa-miR-30c-5p, hsa-miR-30d-3p, hsa-miR-30d-5p, hsa-miR-30e-3p, hsa-miR-30e-5p, hsa-miR-31-5p, hsa-miR-3115, hsa-miR-3117-5p, hsa-miR-3119, hsa-miR-3120-5p, hsa-miR-3121-3p, hsa-miR-3123, hsa-miR-3124-3p, hsa-miR-3125, hsa-miR-3127-3p, hsa-miR-3127-5p, hsa-miR-3130-5p,
hsa-miR-3133, hsa-miR-3134, hsa-miR-3135b, hsa-miR-3137, hsa-miR-3138, hsa-miR-3139, hsa-miR-3143, hsa-miR-3145-5p, hsa-miR-3148, hsa-miR-3149, hsa-miR-3150a-3p, hsa-miR-3150b-3p, hsa-miR-3152-5p, hsa-miR-3153, hsa-miR-3154, hsa-miR-3156-3p, hsa-miR-3157-3p, hsa-miR-3157-5p, hsa-miR-3158-5p, hsa-miR-3159, hsa-miR-3160-3p, hsa-miR-3161, hsa-miR-3162-3p, hsa-miR-3162-5p, hsa-miR-3163,
hsa-miR-3165, hsa-miR-3166, hsa-miR-3170, hsa-miR-3173-3p, hsa-miR-3174, hsa-miR-3175, hsa-miR-3176, hsa-miR-3178, hsa-miR-3179, hsa-miR-3180, hsa-miR-3180-3p, hsa-miR-3180-5p, hsa-miR-3183, hsa-miR-3184-5p, hsa-miR-3185, hsa-miR-3186-3p, hsa-miR-3187-3p, hsa-miR-3187-5p, hsa-miR-3188, hsa-miR-3189-5p, hsa-miR-3190-5p, hsa-miR-3191-3p, hsa-miR-3191-5p, hsa-miR-3192-5p, hsa-miR-3194-3p,
hsa-miR-3194-5p, hsa-miR-3196, hsa-miR-3198, hsa-miR-3199, hsa-miR-32-5p, hsa-miR-3201, hsa-miR-3202, hsa-miR-320a-3p, hsa-miR-320b, hsa-miR-320c, hsa-miR-323a-3p, hsa-miR-323a-5p, hsa-miR-324-3p, hsa-miR-324-5p, hsa-miR-325, hsa-miR-326, hsa-miR-328-5p, hsa-miR-329-3p, hsa-miR-329-5p, hsa-miR-330-3p, hsa-miR-330-5p, hsa-miR-331-3p, hsa-miR-335-3p, hsa-miR-335-5p, hsa-miR-337-3p,
hsa-miR-338-3p, hsa-miR-338-5p, hsa-miR-339-3p, hsa-miR-33a-3p, hsa-miR-33a-5p, hsa-miR-33b-5p, hsa-miR-340-5p, hsa-miR-342-3p, hsa-miR-342-5p, hsa-miR-346, hsa-miR-34a-3p, hsa-miR-34a-5p, hsa-miR-34b-3p, hsa-miR-34b-5p, hsa-miR-34c-5p, hsa-miR-3529-3p, hsa-miR-3529-5p, hsa-miR-3605-5p, hsa-miR-3606-3p, hsa-miR-3606-5p, hsa-miR-3609, hsa-miR-361-3p, hsa-miR-361-5p, hsa-miR-3611, hsa-miR-3612,
hsa-miR-3613-3p, hsa-miR-3613-5p, hsa-miR-3614-3p, hsa-miR-3614-5p, hsa-miR-3616-5p, hsa-miR-3617-5p, hsa-miR-3619-5p, hsa-miR-362-3p, hsa-miR-362-5p, hsa-miR-3620-3p, hsa-miR-3622a-3p, hsa-miR-3622a-5p, hsa-miR-3622b-3p, hsa-miR-3622b-5p, hsa-miR-363-3p, hsa-miR-363-5p, hsa-miR-3646, hsa-miR-3649, hsa-miR-3650, hsa-miR-3651, hsa-miR-3652, hsa-miR-3658, hsa-miR-365a-3p, hsa-miR-365a-5p, hsa-miR-365b-3p,
hsa-miR-365b-5p, hsa-miR-3661, hsa-miR-3662, hsa-miR-3663-3p, hsa-miR-3663-5p, hsa-miR-3664-3p, hsa-miR-3664-5p, hsa-miR-3666, hsa-miR-3667-3p, hsa-miR-367-3p, hsa-miR-367-5p, hsa-miR-3671, hsa-miR-3672, hsa-miR-3674, hsa-miR-3675-5p, hsa-miR-3678-3p, hsa-miR-3678-5p, hsa-miR-3679-3p, hsa-miR-3680-3p, hsa-miR-3681-3p, hsa-miR-3682-5p, hsa-miR-3684, hsa-miR-3685, hsa-miR-3688-3p, hsa-miR-3688-5p,
hsa-miR-3689a-3p, hsa-miR-3689b-3p, hsa-miR-3689c, hsa-miR-3690, hsa-miR-3692-3p, hsa-miR-3692-5p, hsa-miR-370-3p, hsa-miR-3714, hsa-miR-371a-5p, hsa-miR-371b-3p, hsa-miR-371b-5p, hsa-miR-372-3p, hsa-miR-372-5p, hsa-miR-373-3p, hsa-miR-373-5p, hsa-miR-374a-3p, hsa-miR-374a-5p, hsa-miR-374b-5p, hsa-miR-374c-5p, hsa-miR-375-3p, hsa-miR-376a-2-5p, hsa-miR-376a-3p, hsa-miR-376a-5p, hsa-miR-376b-3p, hsa-miR-376b-5p,
hsa-miR-376c-3p, hsa-miR-376c-5p, hsa-miR-377-5p, hsa-miR-378a-3p, hsa-miR-378a-5p, hsa-miR-378b, hsa-miR-378c, hsa-miR-378d, hsa-miR-378e, hsa-miR-378f, hsa-miR-378h, hsa-miR-378i, hsa-miR-378j, hsa-miR-379-5p, hsa-miR-381-3p, hsa-miR-381-5p, hsa-miR-382-3p, hsa-miR-382-5p, hsa-miR-383-3p, hsa-miR-384, hsa-miR-3910, hsa-miR-3911, hsa-miR-3912-3p, hsa-miR-3913-3p, hsa-miR-3915,
hsa-miR-3916, hsa-miR-3918, hsa-miR-3919, hsa-miR-3921, hsa-miR-3922-3p, hsa-miR-3922-5p, hsa-miR-3924, hsa-miR-3925-5p, hsa-miR-3926, hsa-miR-3927-3p, hsa-miR-3927-5p, hsa-miR-3928-3p, hsa-miR-3928-5p, hsa-miR-3929, hsa-miR-3934-5p, hsa-miR-3936, hsa-miR-3940-3p, hsa-miR-3940-5p, hsa-miR-3941, hsa-miR-3945, hsa-miR-3972, hsa-miR-3973, hsa-miR-3975, hsa-miR-3976, hsa-miR-3977,
hsa-miR-3978, hsa-miR-409-3p, hsa-miR-410-3p, hsa-miR-411-5p, hsa-miR-412-3p, hsa-miR-421, hsa-miR-422a, hsa-miR-423-3p, hsa-miR-423-5p, hsa-miR-424-5p, hsa-miR-425-5p, hsa-miR-4251, hsa-miR-4252, hsa-miR-4253, hsa-miR-4254, hsa-miR-4256, hsa-miR-4257, hsa-miR-4259, hsa-miR-4260, hsa-miR-4261, hsa-miR-4263, hsa-miR-4264, hsa-miR-4266, hsa-miR-4268, hsa-miR-4269,
hsa-miR-4270, hsa-miR-4271, hsa-miR-4272, hsa-miR-4273, hsa-miR-4275, hsa-miR-4276, hsa-miR-4277, hsa-miR-4279, hsa-miR-4280, hsa-miR-4281, hsa-miR-4282, hsa-miR-4284, hsa-miR-4286, hsa-miR-4287, hsa-miR-4288, hsa-miR-4289, hsa-miR-429, hsa-miR-4291, hsa-miR-4292, hsa-miR-4294, hsa-miR-4295, hsa-miR-4297, hsa-miR-4300, hsa-miR-4301, hsa-miR-4302,
hsa-miR-4305, hsa-miR-4306, hsa-miR-4308, hsa-miR-4309, hsa-miR-431-5p, hsa-miR-4310, hsa-miR-4312, hsa-miR-4314, hsa-miR-4316, hsa-miR-4317, hsa-miR-4319, hsa-miR-432-3p, hsa-miR-432-5p, hsa-miR-4320, hsa-miR-4323, hsa-miR-4324, hsa-miR-4325, hsa-miR-4326, hsa-miR-4327, hsa-miR-4328, hsa-miR-4329, hsa-miR-4418, hsa-miR-4420, hsa-miR-4422, hsa-miR-4423-5p,
hsa-miR-4424, hsa-miR-4425, hsa-miR-4426, hsa-miR-4428, hsa-miR-4430, hsa-miR-4432, hsa-miR-4433a-3p, hsa-miR-4433b-3p, hsa-miR-4434, hsa-miR-4435, hsa-miR-4436a, hsa-miR-4438, hsa-miR-4441, hsa-miR-4447, hsa-miR-4450, hsa-miR-4451, hsa-miR-4453, hsa-miR-4455, hsa-miR-4456, hsa-miR-4458, hsa-miR-4464, hsa-miR-4465, hsa-miR-4469, hsa-miR-4471, hsa-miR-4472,
hsa-miR-4473, hsa-miR-4477a, hsa-miR-4478, hsa-miR-448, hsa-miR-4480, hsa-miR-4481, hsa-miR-4482-5p, hsa-miR-4483, hsa-miR-4484, hsa-miR-4485-5p, hsa-miR-4486, hsa-miR-4488, hsa-miR-4491, hsa-miR-4495, hsa-miR-4496, hsa-miR-449a, hsa-miR-449b-3p, hsa-miR-449b-5p, hsa-miR-449c-5p, hsa-miR-4500, hsa-miR-4502, hsa-miR-4505, hsa-miR-4506, hsa-miR-4507, hsa-miR-450a-2-3p,
hsa-miR-450a-5p, hsa-miR-450b-3p, hsa-miR-450b-5p, hsa-miR-4510, hsa-miR-4511, hsa-miR-4512, hsa-miR-4514, hsa-miR-4516, hsa-miR-4517, hsa-miR-451a, hsa-miR-451b, hsa-miR-452-5p, hsa-miR-4520-3p, hsa-miR-4522, hsa-miR-4524a-3p, hsa-miR-4524a-5p, hsa-miR-4524b-5p, hsa-miR-4525, hsa-miR-4527, hsa-miR-4529-5p, hsa-miR-4530, hsa-miR-4531, hsa-miR-4533, hsa-miR-4534, hsa-miR-4535,
hsa-miR-4536-5p, hsa-miR-4537, hsa-miR-4538, hsa-miR-454-3p, hsa-miR-454-5p, hsa-miR-455-3p, hsa-miR-455-5p, hsa-miR-4635, hsa-miR-4638-3p, hsa-miR-4638-5p, hsa-miR-4639-3p, hsa-miR-4639-5p, hsa-miR-4640-5p, hsa-miR-4641, hsa-miR-4643, hsa-miR-4644, hsa-miR-4645-5p, hsa-miR-4646-5p, hsa-miR-4647, hsa-miR-4649-3p, hsa-miR-4649-5p, hsa-miR-4650-3p, hsa-miR-4651, hsa-miR-4652-3p, hsa-miR-4652-5p,
hsa-miR-4653-5p, hsa-miR-4657, hsa-miR-4659a-3p, hsa-miR-4659b-3p, hsa-miR-466, hsa-miR-4660, hsa-miR-4662a-3p, hsa-miR-4662a-5p, hsa-miR-4662b, hsa-miR-4664-5p, hsa-miR-4665-5p, hsa-miR-4666a-5p, hsa-miR-4666b, hsa-miR-4667-3p, hsa-miR-4668-3p, hsa-miR-4668-5p, hsa-miR-4670-3p, hsa-miR-4673, hsa-miR-4675, hsa-miR-4676-5p, hsa-miR-4677-3p, hsa-miR-4677-5p, hsa-miR-4680-3p, hsa-miR-4680-5p, hsa-miR-4682,
hsa-miR-4683, hsa-miR-4684-5p, hsa-miR-4685-3p, hsa-miR-4687-5p, hsa-miR-4688, hsa-miR-4689, hsa-miR-4690-3p, hsa-miR-4690-5p, hsa-miR-4691-3p, hsa-miR-4691-5p, hsa-miR-4692, hsa-miR-4693-3p, hsa-miR-4693-5p, hsa-miR-4694-3p, hsa-miR-4694-5p, hsa-miR-4695-3p, hsa-miR-4695-5p, hsa-miR-4697-5p, hsa-miR-4698, hsa-miR-4699-5p, hsa-miR-4701-3p, hsa-miR-4701-5p, hsa-miR-4703-3p, hsa-miR-4704-3p, hsa-miR-4705,
hsa-miR-4707-3p, hsa-miR-4708-5p, hsa-miR-4709-3p, hsa-miR-4710, hsa-miR-4711-5p, hsa-miR-4712-3p, hsa-miR-4713-5p, hsa-miR-4714-5p, hsa-miR-4715-3p, hsa-miR-4716-3p, hsa-miR-4716-5p, hsa-miR-4717-3p, hsa-miR-4717-5p, hsa-miR-4718, hsa-miR-4720-3p, hsa-miR-4722-3p, hsa-miR-4722-5p, hsa-miR-4723-3p, hsa-miR-4723-5p, hsa-miR-4724-5p, hsa-miR-4725-3p, hsa-miR-4725-5p, hsa-miR-4726-3p, hsa-miR-4726-5p, hsa-miR-4728-5p,
hsa-miR-4731-3p, hsa-miR-4731-5p, hsa-miR-4732-5p, hsa-miR-4733-5p, hsa-miR-4735-3p, hsa-miR-4735-5p, hsa-miR-4736, hsa-miR-4737, hsa-miR-4738-3p, hsa-miR-4739, hsa-miR-4741, hsa-miR-4742-3p, hsa-miR-4743-3p, hsa-miR-4745-5p, hsa-miR-4747-5p, hsa-miR-4748, hsa-miR-4750-3p, hsa-miR-4753-3p, hsa-miR-4753-5p, hsa-miR-4755-3p, hsa-miR-4755-5p, hsa-miR-4756-3p, hsa-miR-4756-5p, hsa-miR-4757-3p, hsa-miR-4757-5p,
hsa-miR-4758-3p, hsa-miR-4758-5p, hsa-miR-4761-3p, hsa-miR-4761-5p, hsa-miR-4762-5p, hsa-miR-4763-3p, hsa-miR-4763-5p, hsa-miR-4764-3p, hsa-miR-4765, hsa-miR-4767, hsa-miR-4768-3p, hsa-miR-4768-5p, hsa-miR-4769-3p, hsa-miR-4770, hsa-miR-4771, hsa-miR-4772-3p, hsa-miR-4774-3p, hsa-miR-4775, hsa-miR-4776-3p, hsa-miR-4777-3p, hsa-miR-4777-5p, hsa-miR-4778-3p, hsa-miR-4778-5p, hsa-miR-4779, hsa-miR-4781-3p,
hsa-miR-4782-5p, hsa-miR-4784, hsa-miR-4786-5p, hsa-miR-4789-3p, hsa-miR-4789-5p, hsa-miR-4790-3p, hsa-miR-4791, hsa-miR-4793-5p, hsa-miR-4794, hsa-miR-4795-3p, hsa-miR-4795-5p, hsa-miR-4796-3p, hsa-miR-4797-3p, hsa-miR-4797-5p, hsa-miR-4799-5p, hsa-miR-4801, hsa-miR-4804-3p, hsa-miR-483-3p, hsa-miR-483-5p, hsa-miR-484, hsa-miR-485-3p, hsa-miR-485-5p, hsa-miR-486-3p, hsa-miR-486-5p, hsa-miR-487a-3p,
hsa-miR-487b-3p, hsa-miR-488-3p, hsa-miR-488-5p, hsa-miR-490-3p, hsa-miR-490-5p, hsa-miR-491-3p, hsa-miR-491-5p, hsa-miR-492, hsa-miR-493-3p, hsa-miR-493-5p, hsa-miR-494-3p, hsa-miR-495-3p, hsa-miR-495-5p, hsa-miR-496, hsa-miR-497-3p, hsa-miR-497-5p, hsa-miR-498-5p, hsa-miR-4999-5p, hsa-miR-499a-3p, hsa-miR-499a-5p, hsa-miR-499b-3p, hsa-miR-5000-3p, hsa-miR-5000-5p, hsa-miR-5001-3p, hsa-miR-5002-5p,
hsa-miR-5003-5p, hsa-miR-5004-5p, hsa-miR-5006-3p, hsa-miR-5006-5p, hsa-miR-5007-5p, hsa-miR-5009-3p, hsa-miR-500a-3p, hsa-miR-500a-5p, hsa-miR-500b-3p, hsa-miR-500b-5p, hsa-miR-501-3p, hsa-miR-501-5p, hsa-miR-5010-5p, hsa-miR-5011-3p, hsa-miR-5011-5p, hsa-miR-502-3p, hsa-miR-502-5p, hsa-miR-503-3p, hsa-miR-503-5p, hsa-miR-504-3p, hsa-miR-504-5p, hsa-miR-505-3p, hsa-miR-506-3p, hsa-miR-506-5p, hsa-miR-507,
hsa-miR-508-3p, hsa-miR-5088-5p, hsa-miR-5089-5p, hsa-miR-509-3-5p, hsa-miR-509-5p, hsa-miR-5091, hsa-miR-510-5p, hsa-miR-511-3p, hsa-miR-512-3p, hsa-miR-512-5p, hsa-miR-513a-3p, hsa-miR-513a-5p, hsa-miR-513b-3p, hsa-miR-513b-5p, hsa-miR-513c-3p, hsa-miR-513c-5p, hsa-miR-514a-5p, hsa-miR-514b-5p, hsa-miR-516a-3p, hsa-miR-516b-3p, hsa-miR-516b-5p, hsa-miR-517-5p, hsa-miR-5189-3p, hsa-miR-5189-5p, hsa-miR-518a-5p,
hsa-miR-518c-5p, hsa-miR-518d-5p, hsa-miR-518e-5p, hsa-miR-518f-5p, hsa-miR-5190, hsa-miR-5192, hsa-miR-5193, hsa-miR-5194, hsa-miR-5195-3p, hsa-miR-5195-5p, hsa-miR-5196-3p, hsa-miR-5196-5p, hsa-miR-5197-3p, hsa-miR-5197-5p, hsa-miR-519a-3p, hsa-miR-519a-5p, hsa-miR-519b-3p, hsa-miR-519b-5p, hsa-miR-519c-3p, hsa-miR-519c-5p, hsa-miR-519d-3p, hsa-miR-520a-3p, hsa-miR-520a-5p, hsa-miR-520b-3p, hsa-miR-520c-3p,
hsa-miR-520c-5p, hsa-miR-520d-3p, hsa-miR-520d-5p, hsa-miR-520e-3p, hsa-miR-520f-3p, hsa-miR-520f-5p, hsa-miR-520g-3p, hsa-miR-520g-5p, hsa-miR-520h, hsa-miR-521, hsa-miR-522-5p, hsa-miR-523-5p, hsa-miR-524-3p, hsa-miR-524-5p, hsa-miR-525-3p, hsa-miR-525-5p, hsa-miR-526a-5p, hsa-miR-526b-3p, hsa-miR-526b-5p, hsa-miR-527, hsa-miR-532-3p, hsa-miR-539-3p, hsa-miR-539-5p, hsa-miR-541-5p, hsa-miR-542-3p,
hsa-miR-543, hsa-miR-544a, hsa-miR-544b, hsa-miR-545-3p, hsa-miR-548a-5p, hsa-miR-548aa, hsa-miR-548ab, hsa-miR-548ac, hsa-miR-548ad-5p, hsa-miR-548ae-5p, hsa-miR-548ah-5p, hsa-miR-548aj-5p, hsa-miR-548ak, hsa-miR-548am-5p, hsa-miR-548an, hsa-miR-548ap-3p, hsa-miR-548ap-5p, hsa-miR-548aq-5p, hsa-miR-548ar-5p, hsa-miR-548as-3p, hsa-miR-548as-5p, hsa-miR-548at-5p, hsa-miR-548au-5p, hsa-miR-548av-5p, hsa-miR-548aw,
hsa-miR-548ay-5p, hsa-miR-548az-5p, hsa-miR-548b-5p, hsa-miR-548bb-3p, hsa-miR-548bb-5p, hsa-miR-548c-3p, hsa-miR-548c-5p, hsa-miR-548d-3p, hsa-miR-548d-5p, hsa-miR-548e-5p, hsa-miR-548f-5p, hsa-miR-548g-3p, hsa-miR-548g-5p, hsa-miR-548h-3p, hsa-miR-548h-5p, hsa-miR-548i, hsa-miR-548j-5p, hsa-miR-548k, hsa-miR-548l, hsa-miR-548n, hsa-miR-548o-5p, hsa-miR-548s, hsa-miR-548t-3p, hsa-miR-548t-5p, hsa-miR-548v,
hsa-miR-548w, hsa-miR-548x-5p, hsa-miR-548y, hsa-miR-548z, hsa-miR-549a-3p, hsa-miR-550a-3p, hsa-miR-551b-5p, hsa-miR-552-3p, hsa-miR-552-5p, hsa-miR-555, hsa-miR-557, hsa-miR-5571-5p, hsa-miR-5572, hsa-miR-5580-3p, hsa-miR-5580-5p, hsa-miR-5581-5p, hsa-miR-5582-5p, hsa-miR-5584-3p, hsa-miR-5584-5p, hsa-miR-5586-3p, hsa-miR-5586-5p, hsa-miR-5587-5p, hsa-miR-5588-3p, hsa-miR-5589-3p, hsa-miR-5589-5p,
hsa-miR-559, hsa-miR-5590-3p, hsa-miR-5591-3p, hsa-miR-5591-5p, hsa-miR-561-5p, hsa-miR-562, hsa-miR-564, hsa-miR-567, hsa-miR-568, hsa-miR-5680, hsa-miR-5681a, hsa-miR-5681b, hsa-miR-5682, hsa-miR-5684, hsa-miR-5685, hsa-miR-5688, hsa-miR-569, hsa-miR-5690, hsa-miR-5691, hsa-miR-5692a, hsa-miR-5693, hsa-miR-5696, hsa-miR-5697, hsa-miR-5698, hsa-miR-5699-5p,
hsa-miR-570-3p, hsa-miR-5702, hsa-miR-5703, hsa-miR-5704, hsa-miR-5706, hsa-miR-571, hsa-miR-573, hsa-miR-5739, hsa-miR-574-3p, hsa-miR-574-5p, hsa-miR-575, hsa-miR-576-3p, hsa-miR-576-5p, hsa-miR-5787, hsa-miR-579-3p, hsa-miR-581, hsa-miR-582-5p, hsa-miR-583, hsa-miR-584-5p, hsa-miR-585-3p, hsa-miR-586, hsa-miR-588, hsa-miR-589-3p, hsa-miR-589-5p, hsa-miR-590-3p,
hsa-miR-591, hsa-miR-593-3p, hsa-miR-595, hsa-miR-597-3p, hsa-miR-599, hsa-miR-601, hsa-miR-603, hsa-miR-605-5p, hsa-miR-607, hsa-miR-6072, hsa-miR-6073, hsa-miR-6074, hsa-miR-6076, hsa-miR-6077, hsa-miR-6079, hsa-miR-608, hsa-miR-6080, hsa-miR-6081, hsa-miR-6083, hsa-miR-6085, hsa-miR-6086, hsa-miR-6088, hsa-miR-6090, hsa-miR-612, hsa-miR-6124,
hsa-miR-6127, hsa-miR-6128, hsa-miR-6129, hsa-miR-613, hsa-miR-6130, hsa-miR-6131, hsa-miR-6132, hsa-miR-6133, hsa-miR-6134, hsa-miR-615-3p, hsa-miR-615-5p, hsa-miR-616-3p, hsa-miR-616-5p, hsa-miR-618, hsa-miR-619-5p, hsa-miR-620, hsa-miR-621, hsa-miR-622, hsa-miR-623, hsa-miR-624-3p, hsa-miR-624-5p, hsa-miR-625-3p, hsa-miR-625-5p, hsa-miR-626, hsa-miR-627-3p,
hsa-miR-628-3p, hsa-miR-628-5p, hsa-miR-629-3p, hsa-miR-630, hsa-miR-631, hsa-miR-632, hsa-miR-635, hsa-miR-636, hsa-miR-637, hsa-miR-640, hsa-miR-641, hsa-miR-642a-5p, hsa-miR-642b-5p, hsa-miR-644a, hsa-miR-646, hsa-miR-647, hsa-miR-6499-3p, hsa-miR-650, hsa-miR-6500-3p, hsa-miR-6501-3p, hsa-miR-6501-5p, hsa-miR-6503-3p, hsa-miR-6503-5p, hsa-miR-6504-3p, hsa-miR-6504-5p,
hsa-miR-6506-5p, hsa-miR-6507-3p, hsa-miR-6507-5p, hsa-miR-6508-3p, hsa-miR-6508-5p, hsa-miR-651-3p, hsa-miR-651-5p, hsa-miR-6510-3p, hsa-miR-6510-5p, hsa-miR-6511a-3p, hsa-miR-6511a-5p, hsa-miR-6511b-3p, hsa-miR-6511b-5p, hsa-miR-6512-3p, hsa-miR-6512-5p, hsa-miR-6514-3p, hsa-miR-6514-5p, hsa-miR-6515-3p, hsa-miR-6516-3p, hsa-miR-6516-5p, hsa-miR-652-3p, hsa-miR-653-5p, hsa-miR-654-3p, hsa-miR-655-3p, hsa-miR-655-5p,
hsa-miR-658, hsa-miR-660-3p, hsa-miR-661, hsa-miR-662, hsa-miR-663a, hsa-miR-663b, hsa-miR-664a-5p, hsa-miR-664b-3p, hsa-miR-665, hsa-miR-668-3p, hsa-miR-670-3p, hsa-miR-671-5p, hsa-miR-6715a-3p, hsa-miR-6715b-3p, hsa-miR-6715b-5p, hsa-miR-6716-3p, hsa-miR-6716-5p, hsa-miR-6720-3p, hsa-miR-6720-5p, hsa-miR-6721-5p, hsa-miR-6722-3p, hsa-miR-6726-5p, hsa-miR-6727-3p, hsa-miR-6728-3p, hsa-miR-6729-3p,
hsa-miR-6729-5p, hsa-miR-6730-3p, hsa-miR-6730-5p, hsa-miR-6731-5p, hsa-miR-6732-5p, hsa-miR-6733-3p, hsa-miR-6733-5p, hsa-miR-6734-3p, hsa-miR-6734-5p, hsa-miR-6735-3p, hsa-miR-6736-3p, hsa-miR-6736-5p, hsa-miR-6737-5p, hsa-miR-6738-3p, hsa-miR-6738-5p, hsa-miR-6739-3p, hsa-miR-6739-5p, hsa-miR-6741-3p, hsa-miR-6742-3p, hsa-miR-6742-5p, hsa-miR-6743-5p, hsa-miR-6744-3p, hsa-miR-6745, hsa-miR-6746-5p, hsa-miR-6747-3p,
hsa-miR-6747-5p, hsa-miR-6748-5p, hsa-miR-6749-3p, hsa-miR-6750-3p, hsa-miR-6751-3p, hsa-miR-6751-5p, hsa-miR-6752-3p, hsa-miR-6753-3p, hsa-miR-6753-5p, hsa-miR-6754-3p, hsa-miR-6754-5p, hsa-miR-6755-5p, hsa-miR-6756-3p, hsa-miR-6756-5p, hsa-miR-6757-3p, hsa-miR-6758-5p, hsa-miR-676-5p, hsa-miR-6760-3p, hsa-miR-6760-5p, hsa-miR-6761-5p, hsa-miR-6763-5p, hsa-miR-6764-3p, hsa-miR-6764-5p, hsa-miR-6765-3p, hsa-miR-6765-5p,
hsa-miR-6766-5p, hsa-miR-6768-3p, hsa-miR-6769a-3p, hsa-miR-6769a-5p, hsa-miR-6769b-3p, hsa-miR-6769b-5p, hsa-miR-6770-5p, hsa-miR-6771-3p, hsa-miR-6771-5p, hsa-miR-6772-5p, hsa-miR-6773-3p, hsa-miR-6774-5p, hsa-miR-6777-3p, hsa-miR-6778-3p, hsa-miR-6778-5p, hsa-miR-6779-3p, hsa-miR-6779-5p, hsa-miR-6780a-3p, hsa-miR-6780a-5p, hsa-miR-6780b-5p, hsa-miR-6782-3p, hsa-miR-6782-5p, hsa-miR-6783-3p, hsa-miR-6783-5p, hsa-miR-6784-3p,
hsa-miR-6785-5p, hsa-miR-6786-3p, hsa-miR-6787-3p, hsa-miR-6787-5p, hsa-miR-6788-5p, hsa-miR-6789-3p, hsa-miR-6789-5p, hsa-miR-6790-3p, hsa-miR-6791-3p, hsa-miR-6791-5p, hsa-miR-6792-3p, hsa-miR-6792-5p, hsa-miR-6794-5p, hsa-miR-6795-5p, hsa-miR-6797-3p, hsa-miR-6797-5p, hsa-miR-6798-3p, hsa-miR-6798-5p, hsa-miR-6799-5p, hsa-miR-6801-3p, hsa-miR-6801-5p, hsa-miR-6802-3p, hsa-miR-6803-5p, hsa-miR-6805-3p, hsa-miR-6805-5p,
hsa-miR-6806-3p, hsa-miR-6807-3p, hsa-miR-6807-5p, hsa-miR-6808-3p, hsa-miR-6808-5p, hsa-miR-6809-3p, hsa-miR-6810-3p, hsa-miR-6810-5p, hsa-miR-6811-3p, hsa-miR-6811-5p, hsa-miR-6812-3p, hsa-miR-6812-5p, hsa-miR-6813-5p, hsa-miR-6814-5p, hsa-miR-6815-3p, hsa-miR-6816-5p, hsa-miR-6817-3p, hsa-miR-6817-5p, hsa-miR-6818-3p, hsa-miR-6818-5p, hsa-miR-6819-3p, hsa-miR-6819-5p, hsa-miR-6820-5p, hsa-miR-6821-3p, hsa-miR-6821-5p,
hsa-miR-6823-3p, hsa-miR-6823-5p, hsa-miR-6824-3p, hsa-miR-6825-5p, hsa-miR-6826-5p, hsa-miR-6827-5p, hsa-miR-6828-5p, hsa-miR-6829-3p, hsa-miR-6830-5p, hsa-miR-6831-5p, hsa-miR-6832-3p, hsa-miR-6832-5p, hsa-miR-6833-3p, hsa-miR-6835-3p, hsa-miR-6835-5p, hsa-miR-6836-3p, hsa-miR-6836-5p, hsa-miR-6837-3p, hsa-miR-6838-5p, hsa-miR-6839-3p, hsa-miR-6839-5p, hsa-miR-6840-3p, hsa-miR-6841-5p, hsa-miR-6842-3p, hsa-miR-6843-3p,
hsa-miR-6845-3p, hsa-miR-6846-3p, hsa-miR-6846-5p, hsa-miR-6847-3p, hsa-miR-6847-5p, hsa-miR-6848-3p, hsa-miR-6848-5p, hsa-miR-6849-3p, hsa-miR-6850-3p, hsa-miR-6852-5p, hsa-miR-6853-5p, hsa-miR-6855-5p, hsa-miR-6856-5p, hsa-miR-6857-5p, hsa-miR-6858-3p, hsa-miR-6858-5p, hsa-miR-6859-3p, hsa-miR-6859-5p, hsa-miR-6860, hsa-miR-6862-3p, hsa-miR-6862-5p, hsa-miR-6863, hsa-miR-6864-3p, hsa-miR-6865-3p, hsa-miR-6866-3p,
hsa-miR-6866-5p, hsa-miR-6867-3p, hsa-miR-6867-5p, hsa-miR-6868-3p, hsa-miR-6868-5p, hsa-miR-6869-5p, hsa-miR-6870-3p, hsa-miR-6870-5p, hsa-miR-6871-3p, hsa-miR-6871-5p, hsa-miR-6872-3p, hsa-miR-6873-3p, hsa-miR-6873-5p, hsa-miR-6875-3p, hsa-miR-6876-3p, hsa-miR-6877-3p, hsa-miR-6877-5p, hsa-miR-6878-3p, hsa-miR-6878-5p, hsa-miR-6880-5p, hsa-miR-6881-3p, hsa-miR-6883-3p, hsa-miR-6883-5p, hsa-miR-6884-5p, hsa-miR-6885-3p,
hsa-miR-6885-5p, hsa-miR-6887-5p, hsa-miR-6888-3p, hsa-miR-6888-5p, hsa-miR-6889-3p, hsa-miR-6890-3p, hsa-miR-6890-5p, hsa-miR-6891-3p, hsa-miR-6891-5p, hsa-miR-6892-3p, hsa-miR-6893-3p, hsa-miR-6893-5p, hsa-miR-6894-3p, hsa-miR-6894-5p, hsa-miR-6895-3p, hsa-miR-7-1-3p, hsa-miR-7-2-3p, hsa-miR-7-5p, hsa-miR-708-3p, hsa-miR-708-5p, hsa-miR-7106-5p, hsa-miR-7107-3p, hsa-miR-7107-5p, hsa-miR-7108-5p, hsa-miR-7109-5p,
hsa-miR-711, hsa-miR-7110-3p, hsa-miR-7111-3p, hsa-miR-7111-5p, hsa-miR-7112-3p, hsa-miR-7113-3p, hsa-miR-7113-5p, hsa-miR-7114-5p, hsa-miR-7150, hsa-miR-7151-3p, hsa-miR-7151-5p, hsa-miR-7152-5p, hsa-miR-7154-3p, hsa-miR-7155-5p, hsa-miR-7156-5p, hsa-miR-7157-5p, hsa-miR-7158-3p, hsa-miR-7158-5p, hsa-miR-7160-5p, hsa-miR-7161-3p, hsa-miR-7162-3p, hsa-miR-7162-5p, hsa-miR-744-3p, hsa-miR-744-5p, hsa-miR-7515,
hsa-miR-758-3p, hsa-miR-759, hsa-miR-760, hsa-miR-761, hsa-miR-762, hsa-miR-764, hsa-miR-765, hsa-miR-766-3p, hsa-miR-766-5p, hsa-miR-767-5p, hsa-miR-769-3p, hsa-miR-769-5p, hsa-miR-7703, hsa-miR-7704, hsa-miR-7844-5p, hsa-miR-7845-5p, hsa-miR-7847-3p, hsa-miR-7849-3p, hsa-miR-7851-3p, hsa-miR-7853-5p, hsa-miR-7854-3p, hsa-miR-7855-5p, hsa-miR-7856-5p, hsa-miR-7973, hsa-miR-7977,
hsa-miR-802, hsa-miR-8052, hsa-miR-8054, hsa-miR-8055, hsa-miR-8056, hsa-miR-8057, hsa-miR-8059, hsa-miR-8060, hsa-miR-8062, hsa-miR-8063, hsa-miR-8064, hsa-miR-8067, hsa-miR-8068, hsa-miR-8070, hsa-miR-8071, hsa-miR-8073, hsa-miR-8077, hsa-miR-8079, hsa-miR-8082, hsa-miR-8085, hsa-miR-8087, hsa-miR-8485, hsa-miR-873-3p, hsa-miR-873-5p, hsa-miR-875-3p,
hsa-miR-875-5p, hsa-miR-876-3p, hsa-miR-877-3p, hsa-miR-877-5p, hsa-miR-885-3p, hsa-miR-885-5p, hsa-miR-887-3p, hsa-miR-887-5p, hsa-miR-888-5p, hsa-miR-889-3p, hsa-miR-889-5p, hsa-miR-890, hsa-miR-891a-3p, hsa-miR-891a-5p, hsa-miR-891b, hsa-miR-892b, hsa-miR-892c-5p, hsa-miR-9-3p, hsa-miR-9-5p, hsa-miR-920, hsa-miR-922, hsa-miR-924, hsa-miR-92a-1-5p, hsa-miR-92a-2-5p, hsa-miR-92a-3p,
hsa-miR-92b-3p, hsa-miR-92b-5p, hsa-miR-93-3p, hsa-miR-93-5p, hsa-miR-933, hsa-miR-935, hsa-miR-937-5p, hsa-miR-939-3p, hsa-miR-939-5p, hsa-miR-940, hsa-miR-942-5p, hsa-miR-96-3p, hsa-miR-96-5p, hsa-miR-98-5p, hsa-miR-99a-5p, hsa-miR-99b-3p, hsa-miR-99b-5p
